Ascending Thin Limb Cell (id:48)
Homo sapiens, Enrichr library HuBMAP ASCT plus B augmented w RNAseq Coexpression

Set type: marker genes of a cell type
Resource: https://hubmapconsortium.github.io/ccf-asct-reporter/

Genes (104):
CGNL1 YAP1 EGFR VWA1 NAV2 UNC5B PTPRF BCAM SLC44A3 PLEKHA6 LIMCH1 HSPB8 NCKAP1 PRICKLE2 CASKIN2 KIAA1217 DAB2IP MYH14 SH3GL3 GAREM1 FGFR3 MMP15 ID4 ENAH LIFR
ADGRL2 FRAS1 PTPRU LAMB2 LAMA5 SCARA3 EPB41L1 TRIM2 PARD3B AIF1L UNC13B SPTBN2 DSP PTPN21 C11orf52 SEMA3F PLXNB1 TJP1 ATP1B1 SOX9 DDAH1 RTKN ENTREP1 MARK1 CDS1
MYO6 SH3D19 SHROOM2 NFIB TEAD1 CLDN3 TMEM125 PCLO PCDH1 ADCY6 CYP4X1 ASS1 SOWAHB PROX1 SHROOM3 DDR1 KRT19 ARFGEF3 SHC2 COL4A5 GALNT18 BCAR1 TACSTD2 ANO1 RBFOX2
CRYAB MAGI1 NEBL LGR4 EFS COBL GPRC5B NPNT CADPS2 AMOTL2 OBSL1 INPP5J FLRT3 IL20RA NOTCH3 EPB41L4B GNG12 LRIG3 SYT7 PCDHB4 CAP2 TACC2 CEP170B CPE CLCNKA
MPDZ MAL2 ARHGEF16 IGFBP5
